# protein-folding chaperone binding

Organism: Caenorhabditis elegans
Source: Gene Ontology annotations
Aspect: molecular function
Evidence codes: IBA biological aspect of ancestor; IEA electronic annotation; IPI physical interaction; ISS sequence or structural similarity

Binding to a chaperone protein, a class of proteins that bind to nascent or unfolded polypeptides and ensure correct folding or transport.

Genes annotated directly (6):
- ufd-2 (Ubiquitin conjugation factor E4 ufd-2): enables, IPI with unc-45 PMID:15294159
- unc-64 (Syntaxin-1A homolog): enables, IPI with unc-18 PMID:22593072
- tin-44 (putative mitochondrial import inner membrane translocase subunit tin-44): enables, IEA; IBA
- rme-8 (J domain-containing protein): enables, ISS PMID:11451999
- dve-1 (Homeobox protein dve-1): enables, IPI with hsp-60 PMID:17925224
- bag-1 (BAG family molecular chaperone regulator 1): enables, IEA; IBA; ISS PMID:15333932

Genes annotated directly: enables, IEA (6):
- ahsa-1 (Activator of Hsp90 ATPase AHSA1-like N-terminal domain-containing protein)
- anc-1 (Calponin-homology (CH) domain-containing protein;KASH domain-containing protein;Nuclear anchorage protein 1)
- C34C12.8 (GrpE protein homolog, mitochondrial)
- D1054.3 (SGS domain-containing protein)
- dnj-15 (J domain-containing protein)
- unc-23 (BAG domain-containing protein)

Genes annotated directly: enables, IBA (11):
daf-41, dnj-12, dnj-13, dnj-19, dnj-24, dnj-28, dnj-7, fnip-2, hsp-60, pfd-6, Y22D7AL.10

Further genes annotated to more specific terms (10):
F42A6.6, skn-1, ttc-4, dnj-11, dnj-26, dnj-1, pcrg-1, sti-1, hip-1, F47G9.4

Identifier: GO:0051087
Synonyms: chaperone protein binding
Parent terms: is a protein binding
Child terms with annotated genes: Hsp70 protein binding (13)
